# tRNA pseudouridine synthase activity

Organism: Sus scrofa
Source: Gene Ontology annotations
Aspect: molecular function
Evidence codes: IBA biological aspect of ancestor; IEA electronic annotation

Catalysis of the reaction: tRNA uridine = tRNA pseudouridine. Conversion of uridine in a tRNA molecule to pseudouridine by rotation of the C1'-N-1 glycosidic bond of uridine in RNA to a C1'-C5.

Genes annotated directly (2):
- PUS1 (pseudouridine synthase 1): enables, IBA; IEA
- PUS3 (pseudouridine synthase 3): enables, IBA

Genes annotated directly: enables, IEA (4):
- PUS10 (pseudouridine synthase 10)
- PUSL1 (pseudouridine synthase like 1)
- RPUSD1 (RNA pseudouridine synthase domain containing 1)
- RPUSD2 (RNA pseudouridine synthase domain containing 2)

Further genes annotated to more specific terms (3):
- PUS7 (pseudouridine synthase 7)
- TRUB1 (TruB pseudouridine synthase family member 1)
- TRUB2 (TruB pseudouridine synthase family member 2)

Identifier: GO:0106029
Synonyms: transfer ribonucleate pseudouridine synthetase activity; transfer RNA pseudouridine synthetase activity; tRNA-pseudouridine synthase activity; tRNA-uridine isomerase activity; tRNA-uridine uracilmutase activity
Parent terms: is a pseudouridine synthase activity; is a catalytic activity, acting on a tRNA
Child terms with annotated genes: tRNA pseudouridine(38-40) synthase activity (2); tRNA pseudouridine(55) synthase activity (3); tRNA pseudouridine(13) synthase activity (1); tRNA pseudouridine(32) synthase activity (1); tRNA pseudouridine(31) synthase activity (1); mitochondrial tRNA pseudouridine(27/28) synthase activity (1); tRNA pseudouridine(38/39) synthase activity (1)
